Organism: Homo sapiens
Source: SignatureDB (Staudt laboratory)

Genes (426):
AATF, ACADVL, ACAT2, ACIN1, ACVRL1, ADA, ADRM1, TLE5, AHSA1, AK2, AKR7A2, ALDH2, ALDH4A1, AMD1, AP4M1, ARF1, ARHGAP1, ARID4B, ARL2BP, ARPC3, ASCL1, ASNS, ASS1, ATF5, ATP1B3, ATP2A2, ATP2A3, ATP5MC3, ATP6AP1, ATP6V0A2, ATP6V0C, ATP6V0E1, BASP1, BCAP31, BCKDHA, BCL6, BCL7A, BCS1L, BLOC1S1, BMP1, BNIP3L, BRD3, BRD8, BRF1, BTG2, BTK, BYSL, C1QBP, NREP, CADM1, CALCOCO1, CALU, CAMK1, CAPZA2, CBLB, CCDC28A, CCNC, CCNG1, CCT2, CCT4, CCT5, CCT6A, CD22, CD27, CD300C, CD37, CD40, CD47, CD48, CD53, CDC25A, CDK4, CDT1, CENPF, CFLAR, CHERP, CHMP2A, CHUK, CIRBP, CLOCK, CNGB1, COPB2, COX11, COX7B, CRAT, CRHR2, CSE1L, CSNK1G2, CTDSP2, CTPS1, CTSC, CTTN, CUL7, CUX1, CYC1, CYCS, CYTH1, DAAM1, DAP3, DDX19A, DDX19B, DDX21, DDX3X, DDX46, DHCR24, DMBT1, DNAJA1, DOK2, DPH2, DRAP1, DVL1, DYRK1A, EBNA1BP2, EBP, EEF1E1, EIF2B2, EIF2B4, EIF3B, EIF3E, EIF4G1, EIF4G2, EMG1, EMP3, ENPP2, DMTN, EPS15, ERCC1, ETF1, ETFA, ETHE1, EXOSC9, EXTL3, FABP5, FAIM2, TSLIG3A, FANCG, FARSA, FASN, FEV, FKBP4, FKBP8, FUCA1, GCDH, GLO1, GM2A, GMDS, GMPR, GNB3, GNG10, GORASP2, GOT2, GPX6, POLR2M, GSPT1, GTF2A2, GTF3C1, H2AX, H2BC12L, HAGH, HBB, HBD, HBP1, HCCS, HDAC5, PUDP, H2BC10, H2BC12, H2BC15, H3C10, H2AC18, HLA-DPB1, HLA-DQA1, HLA-F, HMG20B, HMGCL, HMGCS2, HMMR, HNRNPA3, HSD17B10, HSP90AA1, HSP90AB1, HSP90B1, HSPA4, HSPA5, HSPA8, HSPA9, HSPE1, HYOU1, MRPL58, ID2, IDH2, IDH3A, IDH3B, IDI1, IFI30, IFIT1, IFNGR2, IGHG3, IGHM, IGL, IGLJ3, IL2RG, IL4R, INPP5E, JAK1, JTB, JUND, KAT2A, KCNH2, KCNMB1, KDM3B, MARF1, KIFAP3, KLK3, KPNA3, KRT81, LANCL1, LAPTM5, LDHB, LIMK2, LPCAT1, IRAG2, LRWD1, LTA, LTN1, LY86, MAK16, MANF, MAP4K2, MAPKAPK3, MARS1, MASP2, MDM4, MEG3, MLF2, MLLT11, MMP15, MORF4L2, MRPL12, MRPS12, MS4A1, MS4A2, MTMR2, MUSK, MUTYH, MYC, MYCBP, MYO1F, NADK, NARS1, NCAPD2, NDC80, NDUFA9, NDUFS3, NKX2-1, NME1, NMT1, NOP16, NOP2, NOP56, NOTCH4, NPM3, NUP98, NXF1, P2RX5, PA2G4, PAPOLA, PDK2, PDLIM1, PFKM, PGAM1, PGK1, PHB1, PICALM, PICK1, PIK3CG, PIP5K1A, PITPNB, PLTP, PNP, PNPLA2, POLD4, POLR2B, POLR2F, POP7, POU2AF1, POU2F2, PPIB, PPIF, PPP2R2A, PPP2R5A, PRDX3, PRKCB, PRMT1, PRPF19, PRPF40A, PSG7, PSMB5, PSMC2, PSMD11, PSMD14, PSMD5, PSMD8, PTBP1, PTDSS1, PTK2B, PTMS, PTPN1, PTPN18, PTPRH, CAVIN1, QSOX1, RAB11FIP3, RAB14, RAB1A, RABEPK, RABGGTB, RAE1, RARS1, RASGRP3, RBBP6, RBM34, RBMS3, RCC1, RELB, RGS10, RGS13, RHBDL1, RNASEH1, RNH1, ROCK1, RPA3, RPS26, CNOT9, RRP1B, RRP9, RTCA, RTN2, RTN4, S100A4, S100A8, S1PR2, SAFB, SASH1, SCD, SDHB, SEL1L3, SF3A3, SIT1, SLC1A5, SLC25A6, SLC29A1, SLC35E2A, SLC38A6, SLC39A14, SLC3A2, SLC7A5, SNRPA1, SNRPC, SPOCK2, SQLE, SREBF1, SRM, SRSF1, SRSF2, SSBP1, SSTR2, STAT2, STAU1, SURF1, SYNCRIP, TAF10, TARS1, TATDN2, TAFAZZIN, TBC1D1, TCF20, TCL1A, TCP1, TDG, TFRC, TGDS, TIMM17A, TIMM44, TK1, TMC6, TMED2, TMEM109, TMEM131, TNFRSF1A, TNPO1, TOMM40, TOP2A, TOP3B, TP53, TRANK1, TRAPPC6A, TRIB1, TRIP13, TRO, RO60, TUBG1, TXNIP, TXNL1, UBE2J1, UBE2L3, UBE2M, UBXN1, UCHL1, UCK2, UCKL1, UCP2, UROS, USP10, VCP, BUD23, WDR18, WDR43, WNT10B, XBP1, XK, XPO6, YARS1, ZFP36L1, ZMYND8, ZPR1

Set: GLUTAMINE GLUCOSE STARVE BOTH DOWN
